Organism: Homo sapiens
Source: ChEA3 tissue library, circulatory
Content: genes co-expressed with the factor in samples of this tissue

Co-expressed genes (300):
SFT2D2, FBXL4, LNPEP, DDHD1, ZNF471, BRWD1, PTAR1, TRAPPC3L, UBN2, PCDHA4, KANSL1L, EFHC1, MAGI2, RDH16, PGBD2, POU5F2, ZNF780A, ZNF546, NXNL2, ZBTB37, GPATCH2L, ZNF529, AGO3, ZDHHC15, INO80D,
PUS7L, KCNV1, EYS, ATAD2B, SMAD2, KIAA0825, RPAP2, TPH2, SPATA6L, NOPCHAP1, ZNF37A, ZNF445, TBL1XR1, RP11-646I6.3, ERVW-1, ZNF280D, POU2F1, HAPSTR1, CCDC30, CYP46A1, SZT2, ZBTB44, CCDC122, SMAD4, MYO9A,
LRIG2, SLC35A3, CDKL5, SCART1, INTU, ATP9B, AP3B2, CLN5, S100PBP, STK3, ZNF788P, HACE1, ZBTB25, FGF13, ZNF224, MKLN1, EFCAB13, HELB, CFAP69, BLOC1S6, HTN1, CHP2, ZNF506, KLRD1, GPR155,
LHFPL5, TIGD1, ASPA, RP11-749H20.3, PRDM5, CCDC171, CCDC125, ZNF37BP, TEX35, TMEM45A, NF1, ZNF780B, EPPIN, MIPOL1, MBD5, ATP10B, MTRFR, AP002962.1, ARID2, EFCAB6, RP11-33B1.1, DELEC1, ZNF548, POLR1HASP, CTD-2554C21.2,
WDPCP, ASB4, PHC3, RP11-504P24.3, KMT2C, CCDC169, TAC4, AL023806.1, MTO1, TEX9, SHPRH, ZNF670-ZNF695, KPNA5, GLB1L3, STK33, ADAM32, ZNF347, RP11-453N18.1, ZNF233, RBM12B, CCDC144A, RP11-455G16.1, KIAA1328, TBC1D32, FAM228B,
CYSLTR1, FRK, GADL1, NEDD4, PPM1A, CSMD3, PTBP2, IGFL4, GALR1, ZSCAN30, PCCA, B3GAT1, ACSM2A, KLF8, ZNF555, VPS13C, ZC3H11D, LCLAT1, CAPS2, KIAA2012, SERPINA10, ORC4, POTEC, KCNJ13, N4BP2L2,
SLC60A2, ZNF611, SYN3, ZNF562, LRRTM2, TAOK1, AKR1B15, DIP2C-AS1, FAM241A, MUC20, ANKRD10, SCAI, ZNF667, ZNF808, TPRXL, ABO, TMEM212, DGKH, ZNF440, CYB5R5, C4BPB, ZNF736, FCRL5, ANKRD36BP2, GOLGA2P5,
MGAT4C, ASB3, CYB5R4, SSBP2, FTO, OMG, CTD-2311M21.2, ZBTB20, TMC2, PTEN, PFN1P2, ANKLE1, BMS1P1, RORA, ZNF480, RASEF, NUDT16L2P, ODF2L, BAZ2B, UGT1A7, SRD5A1, ZNF154, B4GALNT2, PSMD10P1, ANKRD20A19P,
LINC02898, ZFP14, CYP4F11, LPP, XRCC2, VNN3P, TBC1D8B, GRIA1, FAM47E, RP5-1021I20.4, TTC39B, AC024560.3, UNC80, OLA1P3, SPTLC3, PDE6A, POLK, STARD9, EFCAB3, SHISA9, NUFIP2, PLEKHA5, LRCH3, PURA, CFL1P1,
MINDY2, ZNF44, OPHN1, ZNF383, ADGB, RNF217, TTC34, C4orf36, SMG1P3, UTS2B, MED13, DPY19L2P2, GS1-165B14.2, RP11-124L9.1, ARID1B, FAM151B, INTS6, CHD9, POC1B, MORC4, ZNF431, CATSPER2, HMBOX1, VPS13B, WHAMMP3,
NHLRC2, HELZ, ZDHHC17, ZNF439, LECT2, MON2, ZNF680, DENND6A, CCDC144BP, SOX5, PCNX1, ALG10B, ANGEL2, SMG1, HIPK3, TMEM182, ARIH1, GABPB2, WTIP, TTBK2, PARP15, CLASP2, CC2D2B, HLA-DQA1, ZNF283,
CD180, XRN1, LCOR, RP11-153M7.3, KCNT2, ZEB2, ZNF441, FBXO15, CCDC148, DYRK2, RGMA, RPS4XP5, CPLANE1, CNTNAP2, IQCF3, FSIP2, ZNF891, APOL4, ZNF141, RP4-809F4.1, NBEAL1, SYCP1, BCLAF3, PGM5P2, SPOPL

Transcription factor: ZNF264 (zinc finger protein 264)
